Organism: Homo sapiens
Source: Harmonizome dataset DepMap CRISPR Gene Dependency
Set type: cell line
Association: gene-cell line associations by sensitivity of cell line to gene knockdown
Measurement: relative cell proliferation

Genes (918):
HHIPL2, NLRP3, IL33, ANKRD44, PLA2G4A, SLC4A2, ZNF496, ACAT2, SWT1, GSDMC, MDGA1, KCNB1, NEK2, HLA-DRB1, CHRM3, MAN2B2, GPR25, GNA14, EDEM3, FGF1, MRO, PEX16, OPTN, ZNF26, KRTAP11-1,
HLA-DOA, TCP11, ACOD1, KIF26B, KMO, DEFB136, DNAH14, DISP3, CACNG5, GATA4, MAP3K13, IL36RN, LRATD2, ARNT2, WT1, RGL1, THBS4, ITPR2, PPP2R3A, PI16, OPN3, PLA2G2A, AMN, SOX17, CYRIB,
PARP6, WNT4, MEIS1, ARHGEF37, TSPEAR, PITPNM2, ABCB11, ADCY4, MPIG6B, JOSD2, LCN9, PSD2, CLDN20, EFCAB12, DDAH2, SGK3, LYG2, NCR3, AHDC1, DRC8, DSC1, AMER3, ART3, DRC1, RNF115,
APOA4, SPATA24, IL1RAPL1, FAABTP, ZNF582, GRM1, CHRNB3, POLR3GL, ADARB2, CD4, LMOD2, PCYT1B, CLEC5A, PRSS55, FOXB2, IL3, STAT1, METTL22, SDK2, HMCN1, RAB2B, ITGA10, CD160, FMN2, MAGI1,
MYO16, RAB38, MYOT, TMEM217, FUT3, RAPH1, FAM151B, DHTKD1, ANKRD35, TP73, NID1, PLA2G2D, FGD2, KIAA1549, GP5, KCNJ6, FBXW7, LRRIQ4, HLA-DPB1, CARTPT, AVEN, FBXW8, SEL1L, B4GALNT3, INAVA,
UBXN7, AOX1, ZAR1L, CLU, ABI2, CXCR3, ANKRD34A, ATP2B2, SLFN14, PADI3, PRSS23, SLC4A10, ARMS2, PRRT4, CTSS, FAM149A, SLC28A3, P2RX6, SLC2A7, IRGM, RAB6B, SPIDR, KLKB1, TMEM87B, ECM1,
ZNF670, RIBC1, ACER1, PRUNE2, ZNF3, BPHL, LCP2, ZNF783, KCNK17, MIP, FLT3LG, ABLIM3, KIDINS220, GLRA3, LYZL6, BDH1, IL36B, PCK1, GID8, MLN, HAS1, SQLE, ATP6V1C2, ZNRF3, LAMP3,
GJB3, DBN1, RANBP17, IFI6, FNDC1, MDH1B, LILRB1, SLC17A3, HTR6, ZP4, TGFBI, CLCN3, SYNJ2, SMOX, BIN3, LIX1L, GPNMB, DUSP10, CD300LG, NECAB2, OAS2, GGT5, SCGB2B2, PRKN, GLP1R,
WSCD1, PBX1, HRH4, LHFPL5, JPH3, PCDHGA1, NTAQ1, ZNF560, SOSTDC1, HTR3C, HTR1A, NICN1, GPR45, SLC35F3, MAT1A, ACADSB, SCUBE3, NR3C2, ACAP3, GLDC, PALM3, PEX13, TRMT1L, GIMAP6, KIFC3,
P2RY14, TANC1, RNF183, CGN, CEACAM6, MYOZ3, RTP2, KRTAP13-3, MEFV, EDDM3B, PLA2G2E, CAMK2N2, PPP6R1, ADAMTSL4, FBXO9, DACT2, TMEM179, AMMECR1L, TMEM119, CDKN1A, ZNF124, PCDHB15, COLGALT2, NYX, ADH1A,
GCSAML, ADRA1D, LY6G5B, RHD, PMEPA1, TSNAX, SIGLECL1, LAMB3, TPM1, TIGIT, TMEM40, C1QB, ALB, SLC27A3, FEM1B, TMEM131, SLC7A3, LSS, COL11A2, PDGFRB, GARIN3, RTL1, RTL9, NUCB1, SLC22A3,
IL5, TRIM72, IDI1, SHROOM1, NCOA5, NFASC, GRIN2C, SEC24D, RNF212B, POMC, ZCCHC24, MEX3D, LRSAM1, NGFR, HLA-DQA2, PTPRH, SRARP, ZG16B, BAIAP3, AMIGO3, TXNDC9, FAM209B, KLK11, CFAP107, TMPRSS4,
BMPR2, CCNE1, MICALL2, RNF43, LYPD5, PAPSS1, TARM1, TBC1D22B, LMAN1, TAS1R2, SLC38A11, IFNA16, NPY2R, PARD3, EPHB3, CDH24, SOX5, XPR1, TRARG1, FTMT, UBA7, ARHGAP29, CLIP1, PLXNA1, NTF4,
SLC66A1, ALS2CL, LTB, NEUROD6, NECAP2, PAX8, PLXND1, AADACL3, CRYBB2, CCDC167, PEX11B, PEX5, ERAP1, RASGEF1C, SUPT7L, ZNF669, MYH6, ACOX1, CDK8, COL20A1, FYTTD1, CD99L2, SCARA5, IFIT1, BBOF1,
FDFT1, ALLC, TDG, RNASE10, PIKFYVE, SUPT3H, DEFB128, GARNL3, DPEP3, ZNF76, MYLK4, TGM6, MCUB, BAG6, MROH1, SLC6A7, GALNT8, IFT57, KCTD12, FNDC9, CIART, SH3BP5L, DISC1, FGD3, ALG5,
CLTCL1, KLK15, CACNA1C, GFOD1, LYPD6B, TUBAL3, DLK1, XIRP2, PDYN, ARHGEF15, MAP6D1, VWA5B2, SRCIN1, BOLA1, A1BG, TNIP3, NOS3, DFFA, NOX3, SLC34A2, APCS, ST8SIA4, MAP3K6, AADACL4, C5orf15,
POMT2, B4GALT7, SKOR1, PCGF1, ENKUR, FBP2, ITGA7, CYP19A1, ADGRD1, RAB11FIP1, SIGLEC7, BRPF3, MEP1A, BNIP5, AKAIN1, VPS4B, CYTH2, STXBP2, IL17RD, ATAD3A, CPN1, PARD6B, MYO5A, TSPAN1, LYZL4,
MAPK13, SLC6A12, ANKS6, RASGEF1B, NIBAN1, SH3TC2, ROR2, TCP10L, TTN, OSBPL1A, ARHGDIB, WFS1, IPCEF1, H6PD, CAMTA1, DISP2, USP17L10, NIPAL4, KCNK16, WFDC9, HYDIN, PHYKPL, GPRASP1, NDNF, SH3D19,
SLC15A1, DAZAP1, PABPC3, UBE4A, RAB1A, ZBP1, ZNF697, RPH3AL, ASPNAT, SMIM24, FAM131B, FAM47E, RNF212, UPP2, KCNG1, CCDC121, STARD8, SMAD4, PCDHGA6, CD3G, HSPB7, SFTPC, EXTL3, AK9, ABCB9,
OIT3, C5orf47, MUCL1, MAMDC2, SUV39H2, NLRP2, ADIPOQ, TDP2, PLCH2, PGAP4, APBA1, TMEM120B, GPATCH3, KCNA5, ANXA6, NOTCH4, HJV, SLC35D4, SLC22A6, CNGA4, NR0B2, DHCR24, CEP350, TG, VDAC3,
NUAK1, SPRR3, APOD, ZNF28, ARMC12, GMNC, ZNF638, PDZD4, C2, INSYN2B, MARF1, TMEM31, AIFM2, ADAM33, DMGDH, FMO3, C10orf120, KCNV2, VRTN, SMOC2, CCN6, NXPH3, PDGFRL, UBE4B, MATN1,
MYBPC2, ADGRB2, LRIT2, MTMR7, KCNC1, POU4F1, SLC25A30, WDR93, DENND1C, AOC1, ARHGAP39, ZNF773, FH, RIPK3, PLEKHS1, CAMKK2, SLC35A1, STRADB, RBMXL2, FSD2, SEC31B, EXO1, ZNF77, LHFPL7, DDRGK1,
IGF2, VEZF1, MAP10, SLC35H1, IL26, SNX17, SLC38A12, APEX2, FGFR4, FMO1, FEZF2, LRRC4B, UBASH3A, SOX30, CAMKK1, HID1, KRTAP10-11, ARL8A, ZNF395, NRSN2, ZBTB9, DPY19L4, CNST, KMT2A, ERCC6L,
PROB1, HLA-DOB, MAP3K7, ZNF683, RNASE9, DGKQ, UBE2K, CPNE5, CCDC146, FCER1G, POGZ, MVP, FBXO2, ELOVL4, GPR26, PCDH17, MMD2, JAKMIP2, PAPPA2, SEC14L5, LRP4, APOOL, RD3L, BCL2L12, MYO1E,
CARD16, GAD1, CEP170B, MMP17, REEP4, KLHL24, OLIG3, CA6, TTC39B, IFNGR2, PLEKHO1, ATP13A5, QTGAL, LIN28A, FBRSL1, NPY1R, GALC, ASB18, ZNF320, RBM15B, KCNH5, OAS1, SPATA16, HOOK2, DRD2,
VOPP1, CALHM1, KDM5B, PHIP, JAKMIP1, USP18, THRAP3, HERC2, IDUA, FCAMR, CISH, TMEM44, SLURP2, RNF17, OXT, IGFL2, ZNF416, DLG5, TRIM42, CDC42SE1, LRRC3C, IGFALS, WFDC8, BNIPL, PNMA8B,
C17orf75, DNAJC19, RPTN, FAM178B, SUMO1, PKLR, KCNS2, JAGN1, MACF1, JPH4, TEX13B, KIAA0825, ZNF782, CYP1B1, SYT3, DIO3, FAM162A, GABPB2, ATXN7L3, RNF31, ZNF350, LTC4S, TMEM161A, ALG3, ESD,
GFOD2, RAB5B, NRAP, FRS2, RSPH14, TARBP1, BDNF, AMELX, C5AR2, ITGAL, SLC25A38, SH3TC1, CHRNB1, CACNB4, ZBTB48, MAEA, SCN2A, ADAM11, DNTT, IGFBP4, ELMO3, DDX43, SFMBT2, FADS1, ARL11,
RYR1, KCNB2, KCNJ9, OAT, GAPT, ZBTB12, MB21D2, MYOM3, APOH, SCRT2, MYOF, DIABLO, PRDM16, FLT4, DOK2, FADD, CSRP3, DAXX, TRPV5, ZFP69, SEMA6C, CERS2, GNG7, KCNA6, LMO7,
SLITRK5, PTPRN2, ANGPTL4, RNF125, TRAF3, SYN1, RYR3, CCIN, AGXT, PHF21A, PDE6G, SLC36A4, XPNPEP2, CHN1, ZMYND11, FERD3L, MYH7, PIK3CG, CNPY1, EEF1AKMT1, C1orf115, SGTA, SELENBP1, TSHZ1, SLC29A4,
ACAP1, CLEC17A, TNFAIP6, PLXNB3, ELFN1, PCBD2, MOB3C, MRPL22, PLAT, OSR1, CRACD, SLC6A1, CDH20, TMEM95, TMEM247, SMO, H3-3B, FCN2, SLC26A5, KIAA0930, FCAR, IL12RB1, PCSK7, SERPINB7, MCAM,
KCNF1, ATP1A2, TGM3, NLGN3, MATCAP2, ZNF556, CFAP57, KAT6A, CSRNP3, GABARAP, NANOS2, IFI27L1, KLHL17, GPRIN3, SYNGR4, SPMAP1, TMEM202, OTUD7A, ZFYVE28, HLA-A, ABCA9, C8orf88, ABCD1, HCAR3, HLA-DPA1,
KRTAP10-5, PPP3CC, FHIP1A, LST1, OLFML2B, FAM234B, FAM76A, GLUD2, PSG3, SIPA1L2, SLC10A6, NEB, ANKRD9, LY75, ZNF263, LGR6, CTNNBIP1, NUCB2, SPATA13, STARD9, PCDHGA9, KRT20, XCR1, NMUR2, EMX2,
HIP1R, ZNF853, PLAC1, CFP, MATN3, RAMP3, KLHDC7A, F2R, MUC4, P2RX4, ACTRT2, GET4, RAX, INPP5A, ARHGAP10, RGSL1, PHETA1, NHSL1, CEP290, GPR155, FDXACB1, GAS7, TSPAN11, CYBRD1, ACTN2,
C16orf96, IL1RN, THBS1, TIMP3, SUFU, MPP4, SLC6A13, SEC14L4, MPPED1, NIPAL3, ERCC6, NKX6-2, TGFBRAP1, CHST3, HHATL, PRUNE1, NRL, ARPC2, PDE11A, SCD5, FZD9, CHRNA5, EXOC3L2, ZDHHC21, DYNAP,
UNC93A, SLC25A23, PEX6, WDR13, EHHADH, CRMP1, ACTL8, ETFB, ZNF200, NHSL3, UNC5C, CD151, DRC9, NEUROG3, H2AC1, PLOD1, RANBP9, TMEM132A, DHX32, SCIMP, STAP1, CA11, RNASE3, SORL1, TUB,
TAGLN, THBS2, SLC41A3, IGSF6, TMEM18, SLC51A, DNASE1, HSD17B2, TLR8, STK31, DDIAS, STAB2, SEZ6L2, PIP, CNFN, CALHM2, CCNC, PHF8

Gene list: CAOV4
High-Grade Serous Ovarian Cancer cell line (Cancer Dependency Map)
Link: https://depmap.org/portal/cell_line/ACH-000103
